Organism: Homo sapiens
Source: Enrichr library Rare Diseases AutoRIF ARCHS4 Predictions
Set type: genes associated with a disease
Resource: https://amp.pharm.mssm.edu/geneshot/

Genes (200):
ABCC1, ABCD1, ABTB2, ACIN1, ADORA2A, AKT1, AKT1S1, ALDH4A1, AMPD3, ANAPC2, AP1B1, AP5B1, AP5Z1, APH1A, APOE, ARHGEF10L, ARHGEF11, ARHGEF2, ARL8A, ATF5, ATP13A1, ATXN2L, B4GALT5, BAG6, BCL3,
C1QA, C1QC, C4A, CCAR2, CCDC71, CCR5, CCRL2, CD274, CD40, CEBPB, CERS2, CH507-9B2.1, CHERP, CHMP4B, CLASRP, CLCF1, CLCN7, CLPTM1, CLUH, CMTR1, CREG1, CTSB, CTSD, CTSZ, DCAF15,
DHX37, DHX58, DNM2, DOT1L, DPP7, EHD1, EIF4G1, ELF4, ELL, EMILIN2, EPOP, ERF, FBRS, FCGRT, FLII, FLVCR2, FTL, FURIN, GAA, GAK, GANAB, GNB2, GPR84, GRAMD1A, GRINA,
GRN, HELZ2, HIRA, HNRNPL, HNRNPUL1, ICAM1, IER3, IFNGR2, IL1RN, IL27, INSIG1, INTS1, IRAK1, IRAK2, ISY1-RAB43, KDM5C, KHNYN, KHSRP, KLF16, LAMP1, LILRB2, LILRB4, MAFG, MAN2B1, MAPKAPK2,
METRNL, MGAT1, MMP19, MOGS, MSC, MYO9B, NACC1, NAGLU, NDOR1, NECTIN2, NELFB, NFKB1, NFKB2, NFKBIE, NINJ1, NIPAL4, NOP9, NUCB1, OGFR, OSGIN1, P4HB, PACSIN2, PFKFB3, PHRF1, PIK3R5,
PIM3, PLAUR, PLEKHM2, PNPLA6, PPARD, PPIF, PPP6R1, PPP6R2, PRRC2A, PSAP, PTBP1, PTPN1, RAB20, RAB35, RAB5C, RAB7B, RAPGEF1, RELB, REXO1, RNF19B, RPTOR, SART1, SBF1, SBNO2, SCAF1,
SDF4, SEC61A1, SEPTIN9, SIGLEC1, SIRPA, SLAMF7, SLC15A3, SLC2A6, SLC38A10, SLC43A3, SLC4A2, SLC66A2, SMG5, SOCS1, SOCS3, SPHK1, SPSB1, SQOR, SRC, STAB1, STK40, STRN4, SUPT6H, SZRD1, TAOK2,
TICAM1, TJP2, TMEM127, TMEM259, TMEM63B, TNFAIP2, TNFRSF1B, TNIP1, TOM1, TRAF1, TRIM25, TRIP10, TYMP, U2AF2, UNC93B1, UPF1, USF2, USP19, VAC14, WDR81, XAB2, ZC3H12A, ZDHHC5, ZNF710, ZNF865

Gene set: Spinal cord neoplasm
